tryptamine
Homo sapiens, Harmonizome dataset Guide to Pharmacology Chemical Ligands of Receptors

An aminoalkylindole consisting of indole having a 2-aminoethyl group at the 3-position. (Chemical Entities of Biological Interest Ontology, CHEBI_16765)

Link: http://www.guidetopharmacology.org/GRAC/LigandDisplayForward?ligandId=125
Set type: ligand (chemical)
Association: receptor-ligand (chemical) associations by expert curation
Measurement: association by literature curation

Genes (9):
- HTR1B (5-hydroxytryptamine receptor 1B)
- HTR1D (5-hydroxytryptamine receptor 1D)
- HTR1E (5-hydroxytryptamine receptor 1E)
- HTR1F (5-hydroxytryptamine receptor 1F)
- HTR2A (5-hydroxytryptamine receptor 2A)
- HTR2B (5-hydroxytryptamine receptor 2B)
- HTR2C (5-hydroxytryptamine receptor 2C)
- HTR6 (5-hydroxytryptamine receptor 6)
- HTR7 (5-hydroxytryptamine receptor 7)
